# fibroblast apoptotic process

Organism: Mus musculus
Source: Gene Ontology annotations
Aspect: biological process
Evidence codes: IMP mutant phenotype

Any apoptotic process in a fibroblast, a connective tissue cell which secretes an extracellular matrix rich in collagen and other macromolecules.

Genes annotated directly (3):
- Abcc1 (ATP-binding cassette, sub-family C member 1): acts upstream of or within, IMP PMID:26822305
- Bak1 (BCL2-antagonist/killer 1): acts upstream of or within, IMP PMID:15901672
- Cul3 (cullin 3): acts upstream of or within, IMP PMID:17339333

Shown not to apply (1):
- Bcl10 (B cell leukemia/lymphoma 10): acts upstream of or within, IMP PMID:11163238

Identifier: GO:0044346
Parent terms: is a apoptotic process
